Organism: Homo sapiens
Source: miEAA, miRPathDB GO Biological process mature

microRNAs (3):
hsa-miR-128-1-5p hsa-miR-505-5p hsa-miR-615-3p

microRNA set: negative regulation of proteasomal ubiquitin-dependent protein catabolic process
